Organism: Homo sapiens
Source: Probes & Drugs

Targets (33):
- PDK1 (pyruvate dehydrogenase kinase 1): cellular pActivity 5.82
- CCNA2 (cyclin A2): biochemical pActivity 7.16
- DYRK2 (dual specificity tyrosine phosphorylation regulated kinase 2): biochemical pActivity 5.68
- GSK3A (glycogen synthase kinase 3 alpha): inhibitor; biochemical pActivity 8.3
- JAK2 (Janus kinase 2): biochemical pActivity 5.1
- AURKA (aurora kinase A): inhibitor; biochemical pActivity 6.22
- CSNK1A1 (casein kinase 1 alpha 1): biochemical pActivity 5.92
- GSK3B (glycogen synthase kinase 3 beta): biochemical pActivity 8.3; cellular pActivity 6.54
- CDK1 (cyclin dependent kinase 1): biochemical pActivity 6.5; cellular pActivity 6.57
- CCNB1 (cyclin B1): biochemical pActivity 6.5; cellular pActivity 6.57
- HDAC6 (histone deacetylase 6): biochemical pActivity 6.16
- ALOX5 (arachidonate 5-lipoxygenase): biochemical pActivity 5.82; cellular pActivity 6.3
- MNAT1 (MNAT1 component of CDK activating kinase): cellular pActivity 5.46
- CCND1 (cyclin D1): cellular pActivity 6.28
- EIF2AK2 (eukaryotic translation initiation factor 2 alpha kinase 2): biochemical pActivity 6.22
- CCNB2 (cyclin B2): biochemical pActivity 6.5; cellular pActivity 6.5
- CDK5R1 (cyclin dependent kinase 5 regulatory subunit 1): biochemical pActivity 7.08; cellular pActivity 7.39
- CLK1 (CDC like kinase 1): biochemical pActivity 5.68
- CDK5 (cyclin dependent kinase 5): biochemical pActivity 7.08
- CCNB3 (cyclin B3): biochemical pActivity 6.5; cellular pActivity 6.5
- CDK2 (cyclin dependent kinase 2): biochemical pActivity 7.16
- NR1H4 (nuclear receptor subfamily 1 group H member 4): biochemical pActivity 5.47
- TYK2 (tyrosine kinase 2): biochemical pActivity 7.52
- AURKB (aurora kinase B): inhibitor; biochemical pActivity 6.05
- DYRK1A (dual specificity tyrosine phosphorylation regulated kinase 1A): biochemical pActivity 7.28
- CCNH (cyclin H): cellular pActivity 5.46
- CCNT1 (cyclin T1): cellular pActivity 6.35
- AURKC (aurora kinase C): inhibitor; biochemical pActivity 6.7
- CCNE1 (cyclin E1): cellular pActivity 7.85
- CDK9 (cyclin dependent kinase 9): cellular pActivity 6.35
- CDK7 (cyclin dependent kinase 7): cellular pActivity 5.46
- GSK3-BETA: biochemical pActivity 8.3
- CDK4 (cyclin dependent kinase 4): cellular pActivity 6.28

Compound: BIO
